Phenotype: dauer recovery variant
Species: Caenorhabditis elegans
Database: WormBase phenotype annotations
Description: Characteristic exit from the dauer stage is altered compared to control animals.
Identifier: WBPhenotype:0000127
Parent terms: is a dauer development phenotype
Child terms with annotated genes: no dauer recovery (2); dauer recovery inhibited (3)

Genes whose perturbation gives this phenotype (15):
- hsp-90 (Heat shock protein 90): (allele) WB:WBVar00095113
- eat-3 (Dynamin-like GTPase OPA1, mitochondrial): (allele) WB:WBVar00000005
- unc-31 (Calcium-dependent secretion activator): (allele) WB:WBVar00143006
- che-6 (Cyclic nucleotide-binding domain-containing protein): (allele) WBPaper00000214
- daf-9 (3-ketosteroid oxygenase;Cytochrome P450): (allele) WBPaper00001035
- nmgp-1 (Neuronal Membrane GlycoProtein): (allele) WBPaper00062210; (RNAi) WBPaper00062210
- hcf-1 (Host cell factor homolog hcf-1): (allele) WBPaper00032232
- daf-7 (Dauer larva development regulatory growth factor daf-7): (allele) WBPaper00031997
- hlh-25 (Helix-loop-helix protein 25): (allele) WBPaper00048624
- bpnt-1 (3'(2'),5'-bisphosphate nucleotidase 1): (allele) WBPaper00049793
- ceh-60 (Homeobox protein ceh-60): (allele) WBPaper00048783
- atgl-1 (PNPLA domain-containing protein;Patatin-like phospholipase domain-containing protein atgl-1): (RNAi) WBPaper00045372
- vrp-1 (Vitellogenin Regulating Protein): (allele) WBPaper00048783
- aak-2 (5'-AMP-activated protein kinase catalytic subunit alpha-2): (allele) WBPaper00045372
- glp-1 (glp-1/Notch intracellular domain): (allele) WBPaper00031997

Further genes annotated to more specific terms (3):
- daf-15 (Raptor N-terminal CASPase-like domain-containing protein)
- daf-2 (Insulin-like receptor subunit beta;Protein kinase domain-containing protein;receptor protein-tyrosine kinase)
- pdk-1 (3-phosphoinositide-dependent protein kinase 1)
